Organism: Homo sapiens
Source: miEAA, GO Annotations indirect mature

microRNAs (143):
hsa-miR-101-3p hsa-miR-1236-3p hsa-miR-1238-5p hsa-miR-124-3p hsa-miR-1263 hsa-miR-129-5p hsa-miR-1304-3p hsa-miR-130a-3p hsa-miR-130b-3p hsa-miR-1321 hsa-miR-135b-3p hsa-miR-140-3p hsa-miR-143-5p hsa-miR-149-3p hsa-miR-1537-5p hsa-miR-155-5p hsa-miR-15b-3p hsa-miR-15b-5p hsa-miR-185-3p hsa-miR-18a-5p hsa-miR-1915-3p hsa-miR-1976 hsa-miR-200a-3p hsa-miR-204-5p hsa-miR-2113
hsa-miR-2276-5p hsa-miR-2355-5p hsa-miR-27a-3p hsa-miR-28-5p hsa-miR-301a-3p hsa-miR-301b-3p hsa-miR-3139 hsa-miR-3152-5p hsa-miR-3161 hsa-miR-3174 hsa-miR-320a-3p hsa-miR-320b hsa-miR-320c hsa-miR-320d hsa-miR-330-3p hsa-miR-3659 hsa-miR-3663-5p hsa-miR-3666 hsa-miR-3688-5p hsa-miR-3689a-5p hsa-miR-3689b-5p hsa-miR-3689e hsa-miR-3689f hsa-miR-375-3p hsa-miR-3926
hsa-miR-411-5p hsa-miR-425-5p hsa-miR-4264 hsa-miR-4270 hsa-miR-4278 hsa-miR-4279 hsa-miR-4295 hsa-miR-4429 hsa-miR-4436b-5p hsa-miR-4441 hsa-miR-4473 hsa-miR-4487 hsa-miR-452-5p hsa-miR-454-3p hsa-miR-4633-3p hsa-miR-4658 hsa-miR-4671-3p hsa-miR-4675 hsa-miR-4677-3p hsa-miR-4679 hsa-miR-4707-3p hsa-miR-4716-3p hsa-miR-4723-5p hsa-miR-4728-5p hsa-miR-4731-5p
hsa-miR-4735-5p hsa-miR-4739 hsa-miR-4741 hsa-miR-4753-3p hsa-miR-4753-5p hsa-miR-4756-5p hsa-miR-4758-5p hsa-miR-4772-3p hsa-miR-4775 hsa-miR-4778-5p hsa-miR-4793-5p hsa-miR-4797-3p hsa-miR-5002-5p hsa-miR-5004-5p hsa-miR-5010-3p hsa-miR-512-5p hsa-miR-5196-3p hsa-miR-5698 hsa-miR-574-5p hsa-miR-590-3p hsa-miR-615-5p hsa-miR-6499-3p hsa-miR-6500-5p hsa-miR-6509-3p hsa-miR-6515-3p
hsa-miR-6732-5p hsa-miR-6747-3p hsa-miR-6749-3p hsa-miR-6754-5p hsa-miR-6764-3p hsa-miR-6764-5p hsa-miR-6777-3p hsa-miR-6785-5p hsa-miR-6790-5p hsa-miR-6794-3p hsa-miR-6794-5p hsa-miR-6795-3p hsa-miR-6805-5p hsa-miR-6809-3p hsa-miR-6824-3p hsa-miR-6825-5p hsa-miR-6826-3p hsa-miR-6832-5p hsa-miR-6836-3p hsa-miR-6846-5p hsa-miR-6848-5p hsa-miR-6867-5p hsa-miR-6869-5p hsa-miR-6870-3p hsa-miR-6870-5p
hsa-miR-6872-3p hsa-miR-6874-5p hsa-miR-6883-5p hsa-miR-6887-3p hsa-miR-6890-3p hsa-miR-6890-5p hsa-miR-708-5p hsa-miR-7106-5p hsa-miR-7111-5p hsa-miR-7152-3p hsa-miR-7154-3p hsa-miR-765 hsa-miR-7974 hsa-miR-8055 hsa-miR-8081 hsa-miR-877-5p hsa-miR-891a-3p hsa-miR-9-3p

microRNA set: thyroid hormone binding (GO:0070324)
